# mammillary body development

Organism: Rattus norvegicus
Source: Gene Ontology annotations
Aspect: biological process
Evidence codes: ISO sequence orthology

The progression of the mammillary body over time from its initial formation until its mature state. The mammillary body is a protrusion at the posterior end of the hypothalamus that contains hypothalamic nuclei.

Genes annotated directly (1):
- Foxb1 (forkhead box B1): involved in, ISO

Further genes annotated to more specific terms (1):
Zeb2

Identifier: GO:0021767
Parent terms: is a animal gross anatomical part developmental process; part of diencephalon development; part of limbic system development
Child terms with annotated genes: mammillary axonal complex development (2)
